Organism: Homo sapiens
Source: ChEA3 tissue library, liver
Content: genes co-expressed with the factor in samples of this tissue

Co-expressed genes (300):
RP11-429P7.1, RP11-1114A5.6, OR11G2, RP11-228G3.1, MTND6P20, RP11-101B14.4, OR51N1P, RP11-59E19.3, OR6C5P, YME1L1P1, TRBV21OR9-2, MTCYBP20, RP11-321E2.6, MTND4P2, BDP1P, FABP3P2, PNPT1P2, SLC25A5P9, MTND4LP2, VN1R79P, RP11-629P16.1, RPS27P5, RP11-162D9.1, OR4D5, SIGLEC28P,
RP11-529A4.15, C1orf87, SLC66A2P1, RP11-598F17.2, KRTAP26-1, RP11-723C11.2, CYCSP8, RP11-126F18.2, AC096553.5, PSAT1P4, RP11-429O2.1, RP11-96J19.4, OR8S21P, BIRC8, IMMP1LP2, PGAM4P2, BCAR1P1, ECM1P2, RP11-1217F2.20, RP11-399D15.1, GM2AP1, CTC-360J11.7, RFPL4AP3, SALL4P5, TAAR9,
MSANTD2P1, RPL12P39, DPPA5P1, OR4U1P, SLX9P3, UBE2CP4, VN1R74P, RP11-313I2.8, U66059.29, EEF1DP8, FABP5P10, HMGN2P13, RP11-72M10.7, PPIAP27, AC092628.3, ACTL7B, CCND3P2, PRELID3BP8, MTND3P10, RP11-359B20.1, RPL23P11, POTEB, CTD-2315A10.2, GPR151, RP11-651J20.1,
RP11-737G21.1, MTND3P13, RP11-803A13.1, MRPL45P1, HNRNPA1P17, VDAC2P1, AF121897.4, RP11-60C6.3, OR4K2, CTD-2313N18.8, TMEM114, EIF1P2, RP11-195C7.2, RP1-140K8.3, CFL1P8, TUBB8P8, PSMD12P1, SLC7A15P, NDUFS5P5, RP5-1053E7.2, BCRP5, IGHV3OR16-6, RP11-573G6.2, PRDX2P1, CENPIP1,
SDAD1P3, RP11-96K14.1, RPL31P59, AIFM1P1, HNRNPKP5, RP11-959F10.4, NF1P9, AC098614.1, H2BC1, OR6S1, MTATP6P31, RP1-69B13.2, DEFB108B, MTCO2P31, RP11-748H22.1, RP11-66N5.2, MRPL2P1, NDUFA5P10, NF1P2, PGBD4P8, RPL23AP73, EEF1DP6, RP11-557F20.2, OR5A1, CUL1P1,
CYCSP1, GRAMD4P2, RP11-702C7.1, RP11-244F12.1, RPSAP40, CNGA4, OR10AD1, TBC1D3P7, RPSAP43, RP13-977E11.1, SLC9A3P2, RP11-707M1.1, AC104651.2, TXNP1, RPP40P1, RPS10P18, OR9A3P, USP8P1, RPS20P23, MTND3P2, IL36A, RP3-477M7.6, TARDBPP2, PRSS59P, RP11-321A17.3,
IGLJCOR18, SIGLEC18P, MTND2P23, OR6M1, RP11-247I13.6, SEPTIN14P1, FAM197Y6, RP11-458F8.3, RP11-439A17.5, RP11-123C5.5, RP11-626K17.5, RP11-216L13.16, H4C7, CELA1, AP000648.3, CTC-278L1.1, NMBR, SLC25A51P3, DPRXP5, CTD-2552B11.3, OR2AJ1, MEP1AP4, AC002553.4, WFDC9, VPS35P1,
TLK1P1, MTCO3P31, RP3-450M14.1, RPS4XP8, RP11-446H18.1, SPAG11B, RAP1BP1, HMGN1P18, RP11-325K19.2, LYPLA1P3, MTATP6P27, RP1-69E11.3, RP11-140C5.3, COQ10BP2, RP11-731C17.1, TRBV20OR9-2, PSMD4P1, PTMAP3, OVCH1, RP11-389O22.5, H2AC2P, AC015922.5, AC020983.5, RP11-147I11.1, FCF1P3,
RP11-137N23.1, TRBV26, H2AC1, CTD-2146O16.1, IFNW1, RP11-406H23.5, AC079834.1, RPL30P13, RP11-597A11.4, AC087499.7, AKR1B1P6, MTND4LP14, CTD-2528L19.4, RP4-539M6.18, RP11-466G12.3, NXNP1, NOX3, SMPD4P2, ARMH2, NMNAT1P5, BUD13P1, RP11-1277H1.3, CH507-236L23.5, RP11-8P13.1, RP11-19G24.2,
ASS1P10, TRBV4-3, RP11-104C4.6, ARL6IP1P1, RPL30P7, VSTM2B, RPL17P33, PHB1P10, RP11-435P24.2, OR13D3P, POTEA, KRTAP11-1, CTC-463N11.1, MTND4P14, ZNF728, RP1-34B20.19, DEFB122, TRBV25-1, RP4-635A23.3, FAM197Y7, ENPP7P5, AC092646.2, RP5-891H21.5, EXOC5P1, GGT8P,
RP11-288C17.1, RP11-30P6.1, CTB-47B8.4, RP4-576H24.2, RPL23AP92, TMSB4XP2, RP11-445N18.3, HSD17B7P1, RP11-216N21.1, OR9A1P, MTCO3P10, RP11-326L17.1, RPL19P11, MTCO1P46, RP11-393K19.1, RP11-465I4.3, RSU1P1, TMPRSS7, RP11-8H2.1, CCND3P1, NPM1P18, NUTF2P3, FTMT, RP11-613F22.7, RPL23AP10,
RPS2P28, RP4-535B20.2, CTC-398G3.1, OR6R1P, MUC7, B3GALNT1P1, SDHCP2, RP11-93I21.2, GPX6, AL022578.1, CTC-281F24.2, SPMAP1, CSN1S1, RP11-49E18.1, GOLGA8O, ATP5MC1P6, TMEM196, PSG7, TMPRSS11F, HSPE1P16, C1orf141, AC136612.1, RP11-204E4.4, GRM1, RPSAP3

Transcription factor: NEUROG1 (neurogenin 1)
